Organism: Rattus norvegicus
Source: miEAA, GO Annotations indirect mature

microRNAs (1):
- rno-miR-155-5p

microRNA set: drinking behavior (GO:0042756)
